microRNA: hsa-miR-1276
Species: Homo sapiens
Database: DIANA-TarBase v9

Targets supported by HITS-CLIP (181):
ACADSB, ACADVL, AHCYL1, AIMP2, ALG5, ANKRD44, AP3B1, ARHGEF12, ARSB, ATP2A2, ATP5PO, BCL2L1, BLTP2, C6orf136, CDC42BPG, CELSR3, CHD1, CNOT1, CPEB4, CPNE2, CPSF2, CSDE1, CTNND2, CYP24A1, DDX5,
DDX56, DHX38, DNAJC8, DSP, E2F3, E2F8, EIF3B, EIF5B, ELOVL7, ENSG00000249209, ENSG00000256646, ENSG00000273088, ENSG00000282988, EPHX1, FHDC1, FOXJ3, FRS2, FYN, GLRX2, GNAQ, GNAZ, GOLPH3, GRB10, GREB1, GRIN2B,
H1-2, H1-3, H1-4, H1-5, H2AC11, H2AC15, H2AC16, H2AC20, H2AC21, H2AC6, H2BC21, H2BC6, H3C13, H3C14, H3C2, H3C3, H3C4, H3C8, HIF1A, HK1, HMGN3, HNRNPA2B1, HNRNPF, HYOU1, IPO7,
IQGAP1, IRX3, KAT6A, KAT6B, KBTBD4, KDM5B, KLHL13, KMT2A, KMT5B, KPNA3, KPNA6, LARP7, LOC128125822, LSM3, LYSET, MACIR, MACROH2A1, MAST4, MBIP, MED13, MID1IP1, MINPP1, MLH1, MON2, MREG,
MYH10, MYO5A, MZT1, N4BP2, NCOA4, NDUFAB1, NF1, NFAT5, NIPBL, NR4A3, NUFIP1, NUP155, NUP188, PATZ1, PCDH7, PDK2, PEX5L, PIK3R4, PKD2, PLEKHF2, PRKG1, PRR12, PRRC2C, PSEN1, PSMA2,
PSMD2, PSMD7, PTP4A1, PUM2, PWP1, RAPH1, RBM14-RBM4, REV3L, RHOA, RINT1, RMC1, RPL37A, RPS6KB1, RSPRY1, RUNX1T1, SALL1, SCN8A, SDC4, SEL1L, SEPHS1, SESN3, SINHCAF, SMC2, SMG8, SMPD4,
SREK1, SRRM2, SSH2, STARD3NL, STMN2, SYBU, TBCEL, TBL1X, TCF25, TET2, TET3, TFAP2C, THSD4, TOB1, TOM1L1, TRAPPC1, TRIQK, TUG1, UBQLN2, UFL1, ULK2, USP34, USP46, VPS35, WAC,
XPO1, ZC3H7A, ZDHHC23, ZEB2, ZSWIM6, ZZEF1
